Organism: Homo sapiens
Source: miEAA, miRWalk Pathways mature

microRNAs (108):
hsa-let-7a-5p hsa-let-7b-5p hsa-let-7c-5p hsa-let-7d-5p hsa-let-7e-5p hsa-let-7g-5p hsa-miR-1-3p hsa-miR-100-5p hsa-miR-101-3p hsa-miR-106a-5p hsa-miR-10a-5p hsa-miR-122-5p hsa-miR-1226-3p hsa-miR-124-3p hsa-miR-125b-5p hsa-miR-126-3p hsa-miR-128-3p hsa-miR-133b hsa-miR-138-5p hsa-miR-139-5p hsa-miR-142-3p hsa-miR-143-3p hsa-miR-145-5p hsa-miR-146b-5p hsa-miR-148b-3p
hsa-miR-149-5p hsa-miR-152-3p hsa-miR-155-5p hsa-miR-15a-5p hsa-miR-15b-5p hsa-miR-16-5p hsa-miR-17-3p hsa-miR-17-5p hsa-miR-181a-5p hsa-miR-181b-5p hsa-miR-181c-5p hsa-miR-181d-5p hsa-miR-182-5p hsa-miR-183-5p hsa-miR-186-5p hsa-miR-18a-3p hsa-miR-191-5p hsa-miR-192-5p hsa-miR-193b-3p hsa-miR-194-5p hsa-miR-196a-5p hsa-miR-197-3p hsa-miR-199a-3p hsa-miR-20a-5p hsa-miR-21-5p
hsa-miR-215-5p hsa-miR-217-5p hsa-miR-222-3p hsa-miR-223-3p hsa-miR-23b-3p hsa-miR-24-2-5p hsa-miR-26b-5p hsa-miR-27a-3p hsa-miR-28-5p hsa-miR-30a-5p hsa-miR-30b-5p hsa-miR-30c-5p hsa-miR-30d-5p hsa-miR-30e-5p hsa-miR-32-5p hsa-miR-320a-3p hsa-miR-320b hsa-miR-324-3p hsa-miR-324-5p hsa-miR-331-3p hsa-miR-335-5p hsa-miR-338-3p hsa-miR-340-3p hsa-miR-340-5p hsa-miR-34a-5p
hsa-miR-375-3p hsa-miR-376a-3p hsa-miR-376c-3p hsa-miR-378a-5p hsa-miR-383-5p hsa-miR-421 hsa-miR-423-3p hsa-miR-423-5p hsa-miR-424-5p hsa-miR-425-5p hsa-miR-449c-5p hsa-miR-483-5p hsa-miR-484 hsa-miR-497-5p hsa-miR-505-3p hsa-miR-505-5p hsa-miR-615-3p hsa-miR-622 hsa-miR-7-5p hsa-miR-744-5p hsa-miR-766-3p hsa-miR-769-5p hsa-miR-877-3p hsa-miR-9-5p hsa-miR-92a-3p
hsa-miR-92b-3p hsa-miR-93-3p hsa-miR-93-5p hsa-miR-935 hsa-miR-941 hsa-miR-96-5p hsa-miR-98-5p hsa-miR-99a-5p

microRNA set: hsa04730 Long term depression
